Creb3l2
Mus musculus (genes given as human orthologs), Harmonizome dataset JASPAR Predicted Mouse Transcription Factor Targets 2025

cAMP responsive element binding protein 3-like 2. This gene encodes a member of the oasis bZIP transcription factor family. Members of this family can dimerize but form homodimers only. The encoded protein is a transcriptional activator. Translocations between this gene on chromosome 7 and the gene fused in sarcoma on chromosome 16 can be found in some tumors. Multiple transcript variants encoding different isoforms have been found for this gene. [provided by RefSeq, Dec 2011] (NCBI Entrez Gene Database, 64764)

Link: https://ncbi.nlm.nih.gov/gene/208647
Set type: transcription factor
Association: target gene-transcription factor associations predicted using known transcription factor binding site motifs
Measurement: association by computational motif search

Genes (1181):
PRAMEF7, ZNF34, SYCP3, CD300LF, VN1R5, CWC22, DEFA6, ZNF845, ZNF429, CDC5L, OR2AG2, KLK1, CES2, DYNLT2, TOB1, RNF26, HOOK2, RNASE3, FAM110A, CYP3A5, PPY, KRTAP4-5, PRL, ZNF724, FASN,
OR4C15, RNASEH2A, ALYREF, ARHGAP12, ZNF367, PIP4P1, FAM9B, ILF3, KISS1, ENTPD4, DVL2, PRDX5, OR2T5, BRD2, MDN1, TAC4, OXCT2, DAZL, MAP3K20, SCYL1, INO80, RDH16, UBAP2L, HSPA1B, PKN1,
GNL1, CSTA, GNPAT, FSAF1, VGLL4, PTPRS, ZNF780A, FOXRED2, ACY1, GAS2, FANCF, OR8K3, CCNE2, BTBD9, H2BC13, PRELID3A, TAF1C, NXF2, GTF2IRD2B, JPH1, CDK4, NRG4, TMEM266, RBM15B, UBIAD1,
CCDC116, TMEM97, HTR4, DNAJC5, DHX40, FRK, CHAC1, OR5P2, PTPMT1, MFSD1, CC2D1B, PLP2, HBQ1, TRMT9B, BEX2, PRR3, SERPINB1, CCDC9, PRMT3, FBXO30, CEP70, ERMARD, SNX8, AP5Z1, FEM1C,
PECR, TMEM169, WDR88, PROC, ADAT3, SUMO2, TTR, LAMP1, CIART, SLC61A1, LOC107987479, EFNA1, CATSPERE, TFDP1, DDX59-AS1, CYP4F8, AP2B1, RAB11FIP3, SENP2, KEAP1, NLE1, UNC5A, AMDHD2, UBFD1, EARS2,
SPAM1, ANO1, CARD9, KRTAP5-2, NPNT, SYCP1, PLCG1, HSD17B4, GDNF, DDX56, ACD, H2AC4, RCBTB1, CRLS1, CHRM4, KBTBD13, RAD9A, GAREM2, UBE2Q1, KCNG1, ZNF510, NUBPL, SOX8, TRMO, PIWIL2,
ATG3, PHC2, OXTR, FKBP9, ICAM5, BRAT1, DRC3, SATL1, CDK20, H2AL3, NNT, LRIG3, KLF15, ANGPTL4, CDK7, NAA40, QTGAL, MOGAT2, SMIM40, NUP50, USP28, ZIC1, LDHD, APEX1, OSGEP,
CD164, OTOP1, LACTB2, CDC37, BEX4, KCNN4, GLYR1, UBN1, HELT, TNFAIP3, IL16, PTBP1, PCSK9, TOM1, CYB5B, CPLX3, SSX4B, MYEF2, MED20, HSD17B3, EXOSC1, ZDHHC16, NFKB2, LY6S, LAP3,
TBC1D13, RNF7, MUSK, OSMR, AMFR, SLC12A4, CD244, ASPSCR1, IL11RA, ALOXE3, GADD45G, RASEF, TMEM120A, AOC1, CSRP1, HLA-DMB, GFM1, MYDGF, DCLK3, TCEAL6, CHCHD4, TMEM43, TLR1, LPAR2, CHCHD6,
SOAT1, NRBF2, LAMTOR5, TRIM27, RNFT1, SPATA31D4, CNDP2, PROZ, TAF7L, MRPL37, ZMYM6, C1QTNF2, DUSP2, CCDC73, WASHC2C, FGD3, CNRIP1, MFNG, SLC24A4, DDX20, DPEP3, OR5AN1, EPHA6, CABP7, PRDX2,
STPG4, THSD8, NKX1-2, SRMS, HSPG2, SCO2, AQP5, FLCN, TRAPPC10, RNF212, MTHFR, MNS1, NAA50, ATP6V1A, SPOP, SDF4, CDH15, FKBP6, ZNF850, MACROD1, STAP2, SLC25A19, PLBD1, ALDH1L2, PLPP6,
GDPGP1, CIB1, MATR3, PRMT1, KLRC1, TMT1A, PPARG, PDXP, PEX11A, WDR93, CACNA2D1, OR5H15, CSF2RB, R3HDM4, CENPN, PYCR1, PLCB3, CATSPERD, RAET1E, GAPDH, SERP1, EIF2A, SEMG2, NFXL1, CXCL3,
ATP6V0B, TDRD9, SMYD2, CLDN34, ACHE, LMTK2, ADISSP, ATL2, GALNT15, RBM6, GAL3ST3, MYO1H, GSKIP, CSTB, SLC7A5, CD24, ST8SIA6, NUBP2, AADACL4, CMTM7, THADA, PSTK, OR10H2, ENO1, BMP3,
LONRF2, IL20, MMACHC, FOSB, GSPT1, REV1, EIF4A1, FOXL2, UFM1, KIF21A, HMGXB3, OR8G5, SLC22A5, NOLC1, SIPA1L3, UBE2Z, PSME3IP1, OR2H1, MDGA2, P2RY14, ANKRD46, FAM184B, TELO2, SLC7A6, PITRM1,
SH3BP5, SPRYD4, EHD1, CLDN23, PCBP1, SPCS3, PARD6A, NR2E3, PGRMC2, RNASE9, PCID2, CUL4A, MPP2, NAT8, BAG2, GNA11, CBFA2T3, CD2AP, TRIM5, MORF4L2, DDX18, PCSK6, HSD3B1, ARMC9, SIX5,
RING1, OR10AD1, SERPINB9, JPT2, KIAA0513, SLC20A1, CUTA, CTBP2, KATNAL1, RRAGB, SPPL3, B3GNT2, B3GNT9, UBE2B, GPD1, RANGRF, ACOT1, HNF1A, TNFRSF4, FZD9, FAM32A, BCL2A1, RAB5A, SLC25A10, MYH7B,
NDUFAF6, PIK3AP1, SMIM38, ATXN3, CEP162, SPATA16, MAPKAPK3, SLC35B4, CHST2, TNPO2, CHSY1, CTHRC1, GTF2H1, HPS5, SCAND3, RMC1, VAMP2, NT5DC2, AGTR1, FNIP1, SEMA3B, ATF6B, MCRIP1, GMPPB, LOC102724560,
OGFOD3, LZTFL1, HEXD, SLC25A22, CRKL, EN2, TSPAN32, BHLHA15, DUSP29, SEMA5A, CNOT12, ALG3, EEF1AKMT4, RBM15, DDAH1, CECR2, AKAP11, BAX, NUP153, PGCKA1, ZFR2, QTRT1, NAGPA, CTSD, GIGYF2,
KBTBD11, ABCB1, PVR, GID4, ADAMTS3, EVC2, OGDHL, SUSD6, CCNO, MCFD2, PTGES2, POP5, MBTD1, UTP18, ZNF292, CCND2, FOXM1, IGF2BP1, COQ10B, RHNO1, HSPD1, HSPE1, CBX8, VPS26A, MTDH,
SYCP2, BYSL, TBKBP1, FBLL1, GALNT9, BNIP1, TAF6L, ABL1, RASSF3, ZNF747, ABCG8, ASPHD1, HPDL, ALPL, GJB3, SEC63, DNPEP, CIRBP, SMYD5, SLC50A1, PXDC1, FAM217B, MNT, CFAP57, EBNA1BP2,
SIAH2, HPS1, IRAK4, PUS7L, NAPSA, PPARGC1B, SLC6A15, SLC25A33, SLC25A32, DCAF13, NUDCD3, ORAI2, TASP1, RASAL1, BTBD8, FOXE1, PLXNA3, CBR3, GTSF1L, RHEB, NRAS, ARHGDIA, ACSBG2, CD22, JOSD1,
NSMCE2, GNPDA1, PSME3, WASHC5, TCP11L2, ARAP1, ANKRD52, SH3PXD2B, KDELR2, RCN3, USO1, PDIA5, ADCY8, UQCRQ, GDF9, AMN, TMED3, DNLZ, FGF6, RILPL1, PFKM, RRM2, GAR1, GOLT1A, TAS2R13,
CHLSN, TRIP6, VASH2, MTNR1A, PLCXD3, HAPSTR1, DYNC1LI1, IER3, PPP1R1B, TANC2, HNRNPD, DRAP1, UBXN1, TMED8, AQP6, PYDC1, RIDA, PSTPIP1, PHGDH, PPFIA2, JADE1, CGREF1, NEMP1, ACACA, TADA2A,
NSUN6, AP2A1, LEMD3, TGFB2, MCM7, ACAA2, KMO, PRSS41, PRDM4, CNFN, PIPOX, PCNX4, SPNS1, TSEN54, SEPTIN9, ALG1, E2F1, ANKRD12, SAMD12, STUB1, LMX1A, SARDH, OBP2B, IFI35, AKR1B1,
TXNL4A, TCN2, TREML1, CELA3A, BEND3, B3GALT6, TRAPPC6A, CCL28, PPFIBP2, KHK, BLOC1S3, OAF, MAOA, ERCC5, QSOX2, BAMBI, MYO9A, REPIN1, PTPRA, CYTH3, GCC2, GALR3, KDM4B, SLC25A2, NOAZFP,
RANGAP1, CNKSR2, RSAD1, SLC28A3, LCOR, MINDY4, BPIFA1, CCDC167, RAB24, WDR90, NAA16, RRBP1, PLTP, CDK5RAP3, TMEM238, RABL3, GTF2E1, WNT2B, DUSP7, SQSTM1, MGAT4B, CHST11, RCAN1, PIGBOS1, CDC34,
RASAL3, BTNL9, RXYLT1, GCAT, PPAN-P2RY11, NFE2, CSNK2A2, MFSD2A, CFAP97D1, OR52N2, COPS7A, SAE1, GADD45B, IGF2R, FN3KRP, ZNF582, SLC25A15, ZSCAN18, VWA5B2, DMAC2, HDGF, TXNDC12, NDUFB11, RAB11FIP1, OPLAH,
SLC36A1, ATIC, KNSTRN, SLC25A36, SMCR8, TOP3A, KBTBD8, SLC25A31, SLC35B2, PPP1R15A, PLEKHA4, DHCR24, VPS54, GRID2IP, RASSF1, SLC16A2, SLC16A12, CLCNKA, ATCAY, CES1, POMC, PTP4A1, FAM186A, CNTD1, COA3,
PDPK1, NPL, PLEKHG4, HDLBP, SEPTIN2, INSIG1, FPR2, SLC12A5, GALNT18, GSC2, INPP1, CDK8, BCAT1, EIF4H, TEKTIP1, TAS2R10, NATD1, ANKFY1, PTS, CLCN6, MICU1, FEN1, LYPD1, TTLL11, F3,
IL9R, PSMB10, TIMM50, IRAK3, TGFBR3L, VGLL2, TPI1, TMEM120B, SC5D, CDT1, DLG1, NHLRC1, POP7, AMMECR1L, SMIM22, CTNNA3, TM2D3, OR8D1, MMP7, TRPC5, SLC25A39, RIPPLY2, TAAR8, EMILIN3, TCP10L,
OR9I1, RNASE12, PPL, WWC1, TFB1M, AP1M2, SOX12, NFATC3, TAF10, DGCR6L, H2AB2, RORA, ETS1, SBK2, ADIG, TPSB2, HAMP, CDC50A, RAD23B, SPCS1, CATSPER3, CNPPD1, RETREG2, TRAPPC2, OFD1,
CEBPA, IQCF1, CD48, GLG1, HSPA1L, PARP1, SEC61G, SORT1, PPP1R13B, MAPK1, CDKL2, GNS, CLCN7, SLC51A, HDAC2, METTL13, KCNQ5, TLE6, DEFB132, ACOX2, FARS2, LYRM4, PER1, LRFN4, CACNA2D4,
ADTRP, LMLN, RELN, MAT2A, ESPL1, MT4, RFLNB, SMTNL1, RD3L, TOM1L2, NCAPG, CEP97, SIRT4, GPX1, EVA1C, MS4A4E, PLEK2, MRGPRX1, GGNBP2, CNTNAP1, HOXD4, HOXD3, MYCL, SMIM35, U2SURP,
MRM1, GOLGA8B, NABP1, NHLRC3, PEDS1, UBE2S, ZNF570, PNKD, MYCBPAP, SLC27A3, DSTN, CBLL1, BAIAP2L1, LDLRAP1, TNFRSF19, GMFB, ATG2B, TEKTL1, CKMT2, CLN5, CHD7, TNNI3, SNRPA, TSR1, NOP2,
MEI1, S100A9, DEGS1, SGK3, SLCO1B1, TMEM270, TMED2, SIN3B, ASIC1, ARMCX1, MGLL, SPSB3, RPP25L, ESRRA, ATP6V1G1, ZDHHC8, OR4A16, MPP3, TAGAP, MOV10L1, BEND6, SH3KBP1, SLIT3, SGPP2, ADPRS,
AK1, PIEZO2, ROBO2, OLFM2, PCDHA4, MTMR2, LTV1, HACD1, STK39, IL17B, SERPINB6, RNF151, RPS2, NR1D1, SUOX, ATP5MC3, SLCO1A2, TEDDM1, MT3, MSANTD5, DMRTB1, MRI1, SYNE4, LIN28A, ZFP36L2,
ERC2, ISY1-RAB43, KPNB1, ATP11A, KLF10, MFSD2B, ST6GALNAC2, H4C15, ADSL, UGT1A7, KRTAP29-1, MORC4, RADIL, ZNF462, ATP5PF, MKNK2, TSKU, COPZ1, POLR2J3, MED31, ADGRE5, TMA16, FBLN1, LHFPL3, UAP1,
TBL1X, RAB20, RASL11B, RSPRY1, PALM, PITPNB, CRACD, SMIM19, DAGLA, MRPL39, HSPB8, TP53INP2, KCTD15, BRD1, MIPEP, TMEM106C, UQCC4, SMCO4, DDR2, ALPP, CLASRP, SMYD3, TAF9B, DDX4, SERPINA6,
VAPB, AHR, SRPX2, CREB3L1, SLC22A16, ANXA7, GREB1, BNC2, GNMT, MAP7D2, TRIM16, KIT, RFTN1, KLF4, TRAK1, PPEF1, VAT1, LENG8, RBM44, FBXL19, FZR1, MIGA1, ALDH2, SAYSD1, NUDT6,
EGFL7, BBS10, ACOX3, RICTOR, LRRC47, SUGT1, ZBTB43, ZNRD2, RNF166, CTU2, CADPS2, TNIP2, GSTZ1, FRAT1, PSMD4, PYGO1, KDELR3, GJB2, NDUFB4, CYB5R5, STARD7, GALNT12, CENPL, HNRNPR, DOK7,
PKDREJ, TRIM29, B4GALT6, THRB, WASF2, CDK6, DPP7, HOXA4, GET3, AKAP1, SRD5A3, CFAP20, WWOX, GEMIN7, PDXDC1, MPV17L, MAPRE1, VKORC1, RPS6KA4, RALB, ETF1, FARSB, PZP, HSPA4, GPR83,
GALNTL6, NUDT16, ZNF775, USP3, VWA3A, NECTIN2, DAPK3, SNTB1, PPP1R9B, NELFCD, PGLYRP4, CS, DPP4, MCMBP, ANG, SLC25A3, PLEKHG1, STAC, HTRA4, SELENOP, KCNK2, KRTAP13-3, SLFN11, RGCC, EFHD2,
BAG4, SMAGP, PSMC5, LSM1, GUK1, FMNL2, SSR1, BZW2, SPATA2L, IFT172, ENDOG, PROP1, PHF1, TMEM154, TUBB4B, DNAAF3, TDG, KCNH8, RCHY1, FLNA, STAB1, LIN9, KCTD13, ANKMY1, PTGER3,
NELFB, ANP32B, EIF5A2, HPGD, FLT3, CCDC179, TIMM21, LGALSL, NCKAP5, GSC, FABP3, HEATR3, DNMT3B, ERCC6, SPINDOC, AGPAT5, ENPP7, CLDN10, CYTH4, KRIT1, ZNF45, RUNDC3A, HTR6, ANKIB1, KCNAB2,
SBDS, DIS3, STK4, CCDC85C, P3H1, FNDC10, IPO11, RPL29, COL18A1, PRSS53, SPDYE21, ST14, PODXL2, PDZRN3, EPOP, BUB1B, ETS2, ERP29, B3GNT5, GATA4, RABAC1, ABCB6, BTN3A1, HPGDS, ANKRD31,
FBLIM1, GPHB5, DHODH, KCNK18, FOXK1, SACK1F, TAF4B, PAICS, ELOF1, DDO, ELAPOR2, MAGT1, SLC7A3, TMEM201, NECAB2, CLSTN1, TYRO3, OR10A3, OAS1, PHB2, EMG1, MXI1, GJA3, SOX21, ARMCX5,
GPRASP1, IL1R2, KCNMB3, DENND2C, KRTAP5-11, FBXO9, CILK1, IL10, CYP27A1, NPBWR1, ESRRB, ASB13, NAT10, MSL2, TYW5, PXMP2, POLE, DOCK9, GSDMC, CCDC77, BICD2, CPVL, SEC16A, ZNF286A, GIPR,
XRRA1, CHORDC1, SAMD13, PPIB, MTLN, NKAPD1
